microRNA set: Highly expressed in Smooth muscle cell subclavian artery
Species: Rattus norvegicus
Database: miEAA, Cellular miRNAome Highly expressed mature

microRNAs (12):
rno-miR-125b-5p, rno-miR-181a-5p, rno-miR-31a-5p, rno-let-7i-5p, rno-let-7f-5p, rno-let-7c-5p, rno-miR-143-3p, rno-miR-21-5p, rno-miR-100-5p, rno-miR-27a-3p, rno-miR-127-3p, rno-miR-22-3p
